# Sox2 (SRY (sex determining region Y)-box 2) (part 1 of 8)

Organism: Mus musculus
Source: UniBind robust binding sites
Method: ChIP-seq peaks with a well-placed motif match, within 1000 bases of a transcription start site; from most of the collection's experiments

Genes with a site, most supported first (20800):
Gm33489, Nrarp, Arid5b, Pipox, Etv1, Mobp, Phc1, Upp1, Gm26124, Rif1, Stmn1, Mtf2, Gm38414, Utrn, Notch1, Ptma, Cd24a, Dido1, Gm12681, ENSMUSG00000045095, Ap2m1, Fbxo15, Gid8, ENSMUSG00000098254, Cnpy1,
Zfp553, H4c11, Gadd45g, Slc39a14, Fbxl19, Laptm4a, Cdca5, Zfpl1, Btf3l4, Gm29942, Shroom3, Hmgb1, Hnrnpu, Gm47599, Cpsf4l, Acot1, ENSMUSG00000114639, Lpar6, Fgd4, Gm21816, Mapk4, Acp6, Lpar1, Txndc12, Zfp668,
Sesn3, Slco5a1, Akap19, G2e3, Il17rd, Caprin1, Etv6, ENSMUSG00000093843, Tubb2b, Pde12, ENSMUSG00000096052, Mir7672, Gm26885, Tjp2, Tmcc1, Cyth2, Gm45444, Klf7, Hdac9, ENSMUSG00000115355, Thbs2, Zscan10, Stk38, Tcf4, Src,
Ankrd6, Srrm4, Snx10, Syncrip, Snhg5, ENSMUSG00000098161, A730013G03Rik, Rmst, Llgl1, Ubb, ENSMUSG00000087120, Ubr5, Mpnd, Pnrc1, ENSMUSG00000094179, Ccdc150, ENSMUSG00000046463, Nf2, Gm47585, Fkbp7, Trp53bp1, Sfpq, 1700008O03Rik, Xrcc5, Marcks,
Rfx4, Gm47139, Itgb8, H2ac22, Arrdc3, Arid2, Gm17349, ENSMUSG00000090147, 4833407H14Rik, Abcg2, Ppme1, C2cd3, Gm5040, ENSMUSG00000106281, H2bc22, Slc4a11, ENSMUSG00000105057, ENSMUSG00000057359, Mir760, Agfg2, Sinhcaf, Ttyh1, Zfp428, Scoc, Matcap1,
ENSMUSG00000110611, Arhgap42, Gm10701, Sash1, ENSMUSG00000111447, Lrrtm3, ENSMUSG00000087474, Gm32307, Zfhx2, Slc25a1, T2, Mrps10, Epc1, Bmpr1b, Nfyc, ENSMUSG00000087307, Fbxl12, Ubl5, 4930461G14Rik, Ackr4, Zfp182, Armcx1, Sema4c, Celrr, Nhsl1,
1110002J07Rik, Gm26576, Top3a, Smcr8, ENSMUSG00000095969, Etv4, H3f3b, Plekhh1, Tbc1d31, Tuba1a, Gm49450, ENSMUSG00000118107, Jag1, Cttnbp2nl, Gstm7, Snapc3, Pdik1l, Rbpj, ENSMUSG00000081669, Psmd8, C920006O11Rik, ENSMUSG00000094263, Fundc1, Acot9, ENSMUSG00000103722,
H2az2, Aloxe3, Nbr1, Brca1, Gm40578, Gm35413, H4c8, Gm11335, Gcnt2, Fdft1, Pim1, Ebi3, Plin3, Srsf7, Ttc39d, Malat1, Pde7a, Mme, Rapgef2, Tesk2, G3bp2, St7, Gm42852, Alg8, Slc68a2,
Cdr2, Gm10689, Gipc1, Sulf1, Lemd1, Cox20, Hbp1, ENSMUSG00000089827, Oga, Insm1, Otud7b, ENSMUSG00000028698, ENSMUSG00000092812, Pdia4, Kdm3a, Paip2b, ENSMUSG00000092625, Dact3, 9330104G04Rik, Zcchc14, Gm27030, Cnot10, Hsd17b7, 3110045C21Rik, Cep170,
ENSMUSG00000086350, Gm38245, Urgcp, Tmed4, Rtn4, Cep112, Ylpm1, Rnf44, Egr3, Rangap1, Arhgap28, Cep120, Cfl1, Nup35, Chd6, Gm45447, ENSMUSG00000092275, Gtpbp6, Rny1, Hspbp1, Zfp74, ENSMUSG00000108941, Msantd4, Tle3, Amotl2,
Dst, Sdccag8, Ccar1, Mat2b, ENSMUSG00000098349, Tmem220, Spag9, Fzd2, Gm46998, H2ac14-ps, H2bc14, H2ac12, H2bc12, H2bc3, Rnf182, Cst3, Dennd2c, Ank2, Dnajb4, Fblim1, Ccng2, Zcchc8, Tia1, Trim28, Ash2l,
5430403N17Rik, Ccdc194, ENSMUSG00000074256, Oaz2, Tfe3, ENSMUSG00000094655, Clasp1, Uqcc6, Spmap1, ENSMUSG00000104608, H3c6, Atg10, ENSMUSG00000114656, Sacs, Prickle1, Gm49595, Ppm1b, 1110020A21Rik, Cdh2, Nacc2, Golph3l, Gm42671, Fubp1, Baz1b, Cald1,
Gadd45a, Zfp175, Hmgxb4, Pou2f1, Cirbp, Mllt6, ENSMUSG00000065820, Snx13, Edn1, Shc3, Pde4d, Mroh6, Fam227a, Cby1, Ccdc116, Ydjc, Lpp, Vit, Dync1i2, Fnbp4, Rsbn1, Gm42928, Gm42929, Osbpl9, AI480526,
Zfp157, Bet1, E230016M11Rik, Zfp568, Ptov1, Zfp810, Gm16096, Atosa, Cd109, Gm26665, Vangl2, Mcm9, ENSMUSG00000110794, Cct2, Snord118, Nufip2, ENSMUSG00000099291, ENSMUSG00000104856, 9430078K24Rik, H2ac8, H2bc8, H2ac5-ps, ENSMUSG00000085603, Mast4, Cdh6,
Cdh10, Foxred2, ENSMUSG00000117361, Cabyr, Smarca2, Ctsa, Neurl2, Smim43, Rnf4, Trmt44, ENSMUSG00000107353, Mrpl51, Ncapd2, Zfp819, Zfp710, Tmem41b, Bola2, Ing1, Dusp4, Itgb1, Arih1, Maged1, ENSMUSG00000031325, Cenpl, Dars2,
Asf1a, Gm12306, Fxr2, Gm12309, Gm11766, ENSMUSG00000104750, Dennd6a, Gm49024, ENSMUSG00000084873, Zfp706, Ebag9, Tgif1, Gm9925, Brms1, Mex3a, Rnf38, Lrpap1, Afap1, Cd38, Gm43705, BC051077, Hk2, Wbp1, Gm44287, Slc1a5,
Rps19, Chaserr, Fah, Emsy, Polr3e, Slx1b, Zswim4, Tfdp2, Slc7a3, Rlim, Myo1b, Cited2, Bcl11a, Zfp62, Gjc1, Gm4419, Gm48703, Hivep1, Otx2, Kif21a, Zcrb1, Pphln1, Cbx5, Ifnar1, Itpr3,
Abcg1, Rab11b, ENSMUSG00000090952, 1700071M16Rik, ENSMUSG00000109530, ENSMUSG00000083722, Zeb2, Atp5mc3, Gins1, Adar, Cnn3, Lmo4, Tmem67, Rraga, Rbbp4, Zbtb8os, Tomm7, ENSMUSG00000093029, 2010109A12Rik, Ccni, Idua, Rnf10, Dynll1, ENSMUSG00000086368, ENSMUSG00000094377,
Gm43052, Zfp775, H4c16, Gm43969, Gm15873, Gm45564, ENSMUSG00000109582, Usp2, Mcts1, Map4k4, Gm4208, Gm48427, Gm33782, Os9, Cnpy2, Hnrnpab, ENSMUSG00000096205, Gm36971, Tbce, ENSMUSG00000105238, ENSMUSG00000106595, Reep4, ENSMUSG00000099295, Snn, ENSMUSG00000097621,
ENSMUSG00000085705, Zfp397, Spry4, ENSMUSG00000118257, Gm4221, Tcf7l2, Set, Abl1, ENSMUSG00000099470, Zmynd8, Adrm1, Arid1a, Zbtb40, Gm42690, Rny3, Fbxo27, Gm44806, Fam168a, Ist1, Usp9x, Pcyt1b, Prps1, Rftn2, Trip12, Gm25336,
Gm9530, ENSMUSG00000094131, Gadd45b, Fgd6, Gm47725, Btg1, Vdac1, Plscr3, 2810408A11Rik, Neurl4, Cbx1, Dhx8, Crip2, Nedd9, Eif4e1b, Gm16249, Fam169a, Map1b, ENSMUSG00000089901, Pabpn1, Gm49097, Igf2bp2, Tmem39a, Gm50000, Arhgap12,
Gm22788, Oacyl, Rbm4b, Tm7sf2, Frat2, ENSMUSG00000092966, Itprip, Gm13415, Creb3l4, Mir367, Mir302d, Mir302c, Mir302a, Mir302b, Srsf11, Megf9, Pef1, Snora44, Snora16a, ENSMUSG00000105911, ENSMUSG00000064949, ENSMUSG00000080615, ENSMUSG00000072962, Spp1, Gm42793,
Gm38102, Hip1, Ywhag, Hnrnpf, Gm43863, Rps9, Ppp6r1, Gm44878, Mesd, Gm49493, Lyrm1, Stox2, Zfp868, Ireb2, Eef1a1, Nono, Sms, ENSMUSG00000097649, Fbxo36, Rnasel, C230024C17Rik, Akap12, Vezt, Gm49628, Ube2n,
Tax1bp3, Emc6, Hrob, Mboat2, 2900060N12Rik, Brf1, ENSMUSG00000113440, H3c2, Rpl17-ps6, ENSMUSG00000091383, ENSMUSG00000106200, Gm47602, Klf12, Yars2, Klhl24, Liph, Slc12a8, Slc25a27, Cyp39a1, Rab5a, 2410021H03Rik, Gm50063, Gm24432, Kcnn2, ENSMUSG00000118074,
Slc12a2, ENSMUSG00000117699, Sapcd2, Kif18a, Morrbid, Tpx2, ENSMUSG00000081740, Pik3ca, 1700113A16Rik, ENSMUSG00000087610, ENSMUSG00000078604, Zfp292, Vcp, Ptpn3, ENSMUSG00000048406, Camta1, Gm43141, Hectd4, Nupr2, Mcm7, Ap4m1, Phf14, Rerg, Proser3, Tlnrd1,
Eif4g2, ENSMUSG00000085049, 4930543E12Rik, Polb, Zfp1006, Alkbh8, Slc9a9, Mir128-2, ENSMUSG00000111398, Ftsj1, Slc25a53, Gm28785, Mob4, 1700039I01Rik, Gm26479, Gm20609, Mbd3, Sptbn1, ENSMUSG00000098641, ENSMUSG00000104896, Gm11496, ENSMUSG00000084856, Dhrs7l, Serpina3h, ENSMUSG00000104771,
ENSMUSG00000112964, Gm48926, Gm24667, Cyp4f17, ENSMUSG00000097282, Ppp6r3, Tmem132a, Smc3, Gm50402, Pdss1, ENSMUSG00000069136, 5330411J11Rik, ENSMUSG00000064263, Accs, Knl1, Adnp, Hltf, Gm42774, Foxo6, Gm28872, ENSMUSG00000077323, Capzb, Enoph1, Hnrnpdl, 5430416N02Rik,
ENSMUSG00000098793, Srrm4os, Actb, Ptprz1, Lrrc61, Gm44107, Gpr19, Prcp, Spns1, Edrf1, Mtus1, Zfp882, Tbc1d9, Tubb3, Chordc1, Plppr2, Lrrc49, Smad6, ENSMUSG00000100825, Ip6k2, Porcn, Slc9a2, Gm37737, ENSMUSG00000093956, Cab39,
Hdac4, Nr5a2, Alyref2, ENSMUSG00000094668, Gm36937, Ccdc28a, ENSMUSG00000097107, Mtcl3, ENSMUSG00000056316, Hnrnph3, Dusp6, ENSMUSG00000085035, Maml1, Smarce1, Narf, Ankrd9, H3c11, Zfp184, Gm11280, C230035I16Rik, H3c7, ENSMUSG00000106203, Tut7, ENSMUSG00000114354, Zfp87,
Gm26965, Cast, Gm26660, Gm49256, ENSMUSG00000107344, Gm49240, Vgll3, Dynlt1b, Rcan2, Trim36, Etl4, Stk35, Lrrn4, Gm14133, Mtfr1, Hdgf, Ilf2, Ntng1, Platr9, Frmpd1, Gm11250, Ccdc171, Dmrta2, ENSMUSG00000085256, Gjb3,
Gm43333, Pdgfa, C530044C16Rik, Mad2l1, Prickle2, ENSMUSG00000030337, Clec2d, Etfrf1, Dnai7, Kmt2b, Mir3569, Fuz, Gm44686, Rab30, ENSMUSG00000074024, ENSMUSG00000074228, ENSMUSG00000110661, Zfp90, Tmed1, Dpagt1, Parp16, ENSMUSG00000103292, Kdsr, ENSMUSG00000096977, Ank3,
Saxo6, Ube2b, Gm12204, Rab34, Ddx5, Rrm2, Dpf3, Rps6ka5, ENSMUSG00000105924, Tfap2a, Gm26877, Tnpo1, Adamts6, Sh2d4b, Dock9, 1110038B12Rik, Gm25744, Prrc2a, Gm17705, Ppp1r18, Ltbp1, Tcerg1, Zfp532, Slc25a45, Gm27042,
ENSMUSG00000117728, Ldb1, Nr6a1, Slc27a2, 5330413P13Rik, Strip1, Pdlim5, ENSMUSG00000085876, 0610043K17Rik, Ndc1, Ago1, Bsdc1, Khdrbs1, Gm3716, ENSMUSG00000098711, Thsd7a, Klhdc10, Skap2, Gm44077, Rtkn, Prmt8, Clpb, Anapc15, Zfp143, Rbbp6,
Rps23rg1, Banp, Gm27011, Rbmx, Ogt, Pin4, ENSMUSG00000087677, Pcmtd1, Gm37162, Fzd7, ENSMUSG00000111377, Lin28b, Ccng1, Mprip, Arrb2, Gm12320, Thra, Nr1d1, ENSMUSG00000086689, H2bc9, H4c3, Eci2, ENSMUSG00000114662, Fhit, Tsc22d1,
Klf10, Slc38a1, Csrnp2, Hnrnpa1, Abcc1, Lrrc58, ENSMUSG00000087443, Kctd1, 3222401L13Rik, Bvht, Smad7, Sac3d1, Aldh18a1, Sephs1, Skida1, Pierce1, Ier5l, Slc12a6, Arhgap11a, Ppp1r16b, Elmo2, Gnasas1, ENSMUSG00000098342, Plch1, Shc1,
Ptgfrn, ENSMUSG00000105233, Gm17978, Cdk2ap1, Fzd10os, Fzd10, Zfp113, Gpc2, Gm43720, Gsx1, Mtus2, Nt5c3, Smarcad1, Foxp1, Kmt5c, Zfp606, ENSMUSG00000073867, Dcun1d3, ENSMUSG00000108452, Zfp764l1, Mapk6, Fn1, Apol7d, Rnu4atac, ENSMUSG00000107722,
Tmem177, Tagln2, H3f3a, C330004P14Rik, Reep3, Socs2, Rps26, Spred2, Peli1, Tlx3, Gm12116, Stat3, Numb, ENSMUSG00000105014, H3c10, E2f3, ENSMUSG00000110393, Zfp825, Gm49763, F2rl1, Mtmr9, Myo10, Gm34150, ENSMUSG00000105167, Rpl3,
Syngr1, 4930578M01Rik, Tfap4, Gm49538, Tmem44, Hspa13, Nrip1, Tubb5, Tfeb, Osbpl1a, Nrep, Nedd4l, Scd2, Frmd4a, Slc25a25, Zbtb6, ENSMUSG00000084938, 4930555B11Rik, ENSMUSG00000086699, Snhg17, ENSMUSG00000098535, 4921531C22Rik, Gatb, ENSMUSG00000085527, Lrif1,
ENSMUSG00000092701, Nsmaf, Ccdc180, Ssbp3, Nasp, Gm13061, Lin28a, Pafah2, Gm12982, ENSMUSG00000085002, Slc35e2, Gtpbp10, Magi2, Nub1, Gm43509, Chchd2, Actl6b, Sun1, Casd1, 1700025N23Rik, Hmces, Gm26636, Nanog, Gm5112, Zfp128,
Coq8b, Myh14, Rpl13a, Mylpf, Zfp646, Cd151, Tecr, Rab4a, 4930517E14Rik, Cox7a2, Trim71, Speg, Mir6352, ENSMUSG00000101328, Pask, Ppp1r7, Rbbp5, 6030442K20Rik, Gm37101, Drc8, H3f3aos, Gm26564, Krtap12-24, Med16, ENSMUSG00000095023,
Zfp873, Gm47560, Pan2, Hnrnph1, Senp3, Tnfsf13os, Tedc1, ENSMUSG00000089972, Hnrnpc, Wdfy2, Mir8098, Chmp7, Tpt1, Gm4285, Ywhaz, Grhl2, Gm16136, Ubald1, Gm18550, Cxadr, Zfp960, Traf7, Rab26os, Srsf3, Gm16196,
Gm36199, Atat1, Rnf125, Sema6a, Mllt10, ENSMUSG00000063611, Platr8, Pdia3, Catsper2, Snrpb, Ncoa5, Gm14393, Ppdpf, Gm38324, Dclk1, 4931440P22Rik, Sh3d19, Arhgef2, Celf3, Csde1, Trp53inp1, ENSMUSG00000099002, Gm25053, Mup6, Tek,
ENSMUSG00000084987, Gm15730, Cdca3, Usp5, Tomm40, Ddias, Eef2k, Kat8, Rnf122, Snord13, Gm5353, Cmtm3, Piezo1, Zfp560, ENSMUSG00000110910, Stt3b, Gm15067, Cmklr2, Mir6347, Vash2, Ncoa7, Gtf3c6, Pbld2, Jmjd1c, Fam13c,
Csnk1g2, Gm4924, Txnrd1, Gm16271, Igf1, Hus1, Mybbp1a, ENSMUSG00000064856, 4833417C18Rik, Fbxo47, Hexim2, Gm11747, Gm35208, H4c1, Top2b, Trib1, 4833422M21Rik, Lima1, Ess2, St6gal1, Slc49a4, Snord60, Mrpl2, Klc4, Gm49902,
Asxl3, Brd8, Kif20a, Hspa9, Dpysl3, Gm20544, Gm9895, Mxi1, Rapgef1, Gm13580, A930018P22Rik, ENSMUSG00000087648, Sox2ot, Trim59, Asic5, S100a10, Nras, Cept1, Dram2, Sypl2, ENSMUSG00000105961, Gm43097, Cdc14a, Adamtsl1, ENSMUSG00000098491,
Atp5if1, Rcc2, Tbc1d19, Eif4h, Hspb1, Stag3, Hsph1, Gm4651, Dyrk1b, Gm44969, Zbed5-ps, Nfatc2ip, 1190028D05Rik, Lpar2, Gm35835, Gm47153, Tcf12, Gm5366, Cilk1, Mcmdc2, Eya1, Ptp4a1, Gm5700, Clk1, Gm28925,
Gm28926, Dnpep, Hes6, ENSMUSG00000097648, Gm37954, ENSMUSG00000085361, Brinp2, Gm37559, Usf1, Cnih4, Lims1, Gm867, Sirt6, 1810014B01Rik, Cd63, 4921536K21Rik, Dusp18, Cct4, Jup, Rdm1, ENSMUSG00000065767, Bptf, Ywhaq, Bzw2, Ankmy2,
Gm22973, Jkamp, Fntb, 1700121N20Rik, 9230104M06Rik, Mrpl36, Gm48730, Rnase1, Ift27, Gm49694, Cacnb3, Gm49494, Mir615, Ranbp1, Trmt2a, Lrrc15, ENSMUSG00000116793, Zfp148, Hspbap1, Dppa2, D16Ertd472e, Scaf4, Chaf1b, B230307C23Rik, ENSMUSG00000097874,
Prr18, Gm5091, Gm50275, Kat2b, Gm50083, Gm10549, Fem1c, Impa2, B4gat1, Gm50388, ENSMUSG00000099923, Il33, Fam107b, Ptpa, Ttc21b, Scn1a, ENSMUSG00000082766, Setd7, 5031434O11Rik, Cks1b, H4c14, ENSMUSG00000095701, Atxn7l2, Ints12, Gstcd,
Plekhf2, Dpy19l4, Usp1, E130102H24Rik, Gpbp1l1, Tmem53, Armh1, Kif1b, Akap9, Fgl2, Klhl5, ENSMUSG00000106768, Wipi2, Tex26, Tes, Gimap9, Zscan18, Yif1b, Gm31135, Defb1, 4930448E22Rik, Tmprss5, Islr2, 1700102P08Rik, Gm37714,
ENSMUSG00000103785, Magt1, Rbm41, Tmsb4x, Lmbrd1, Mrpl30, Mitd1, Gm37967, Dusp10, 1700056E22Rik, Txlnb, ENSMUSG00000065870, Snord3a, ENSMUSG00000112082, Gm11962, Meis1, Bod1, Trim16, Gm25867, Gm40418, Zfp36l1, Snw1, Tc2n, ENSMUSG00000097476, Gm47509,
Nup153, ENSMUSG00000095214, Ndufs6, ENSMUSG00000097932, Gm47850, Tspan14, Gm49106, Gm49107, Gm19883, Ep300, ENSMUSG00000080527, ENSMUSG00000103520, Tra2b, Cblb, Itsn1, Brwd1, ENSMUSG00000117289, ENSMUSG00000098164, Tedc2, Rnf5, Ddx39b, Dpp9, Fem1a, Gpr108, Spast,
ENSMUSG00000105064, Zfp521, Mapre2, Epb41l4a, Slc3a2, Scd1, Nt5c2, Ablim1, Grk5, Prpf18, Pfkfb3, Pdcl, Mdk, Hsd17b12, Gabpb1, ENSMUSG00000098024, Zc3h6, Trp53inp2, Slc9a8, ENSMUSG00000078872, Mir124a-3, ENSMUSG00000098051, Tpd52, Lrriq4, Lrrc34,
Mbnl1, 6430573P05Rik, Vangl1, ENSMUSG00000089916, Bdh2, Gipc2, Wls, Pdp1, Runx1t1, ENSMUSG00000087049, Msantd3, Rgs3, ENSMUSG00000084757, Tmem156, Plcxd1, ENSMUSG00000072573, A430033K04Rik, Adap1, Micall2, Eif3b, Gna12, Mkrn1, Gm10244, Gm43588, Raf1,
Ing4, Gm44597, Tm7sf3, Myadm, Gm26810, Emc10, Garin5a, 4930505K13Rik, Dhcr7, Ctxn1, Tfdp1, Smim19, Slc20a2, Nup93, Yipf2, Timm29, 1600029O15Rik, Smad3, ENSMUSG00000095892, Bnip2, Gm28731, Gm37663, Gsta4, ENSMUSG00000101365, Tceal8,
Ubqln2, Mbtps2, ENSMUSG00000085965, Gm37198, Gm8321, ENSMUSG00000097113, ENSMUSG00000097448, Rgs16, B230208H11Rik, Amd1, Gja1, Ranbp2, ENSMUSG00000099247, Sparc, G3bp1, Eif4a1, Cdk5r1, Gm22387, Odad4, ENSMUSG00000064702, Socs3, ENSMUSG00000097627, ENSMUSG00000096349, L3hypdh, Gm20604,
H2bc4, ENSMUSG00000093334, Zswim6, Gm16741, Zswim8, Ankrd28, Ercc6, Gm49241, Vps28, Ncaph2, Lmf2, Ano6, Fam162a, Mix23, Pigp, Tulp4, Lix1, Nudt3, Taf11, Zfand3, Gm50019, Glo1, Tnfrsf21, Pot1b, Gm41609,
Cebpzos, Gm50199, Slc66a2, Slc29a2, Tle4, Kif20b, Frat1, ENSMUSG00000117848, 4930447M23Rik, Sec16a, 0610009E02Rik, Gm25541, Gm13421, Cntrl, Gm10801, Bmf, ENSMUSG00000085274, Zfas1, Gm25878, Mims2, 4930577N17Rik, Ensa, Anp32e, Bcas2, 1700123M08Rik,
Gm11916, Fancg, ENSMUSG00000087614, Hsdl2, Pde4b, Bend5, Macf1, Gm12999, Gm9768, Acot7, N4bp2, ENSMUSG00000107125, Limch1, Tmem33, Gm40314, Cracd, Gm43412, 4932422M17Rik, Gm37415, ENSMUSG00000094372, Mrm2, Nudt1, Gm15473, Podxl, ENSMUSG00000098749,
Lancl2, ENSMUSG00000107994, Wnt5b, Kdm5a, ENSMUSG00000107946, Gm45069, ENSMUSG00000108387, Cdkn2aip, Gm26887, Tsnaxip1, Ranbp10, ENSMUSG00000111275, Mir100hg, ENSMUSG00000065037, Nradd, ENSMUSG00000097797, ENSMUSG00000076287, Rgs2, Gm47594, Gm33979, 2610008E11Rik, Midn, Mex3d, Srgap1, Gm11963,
Fbxo48, Eldr, Aftph, Adam19, Zfp2, Nlgn2, Tmem95, Gdpd1, Gm11479, Nfe2l1, C330019F10Rik, Gm11729, Rtn1, Zfyve1, Btbd7, Mplkip, H2ac15, H2bc15, ENSMUSG00000105433, Gm48795, Rhobtb3, Cox7c, Vcan, Zbed3, Nnt,
ENSMUSG00000116207, Mapk8, Rcbtb1, ENSMUSG00000102151, Gm49131, Gm5468, Eny2, Nudcd1, Ly6e, Cyp2ab1, Ephb3, Gsk3b, Mir99ahg, Gm49604, Bach1, Sod1, Ttc3, ENSMUSG00000116934, Gm5165, Anks1, Nfya, Oard1, Gm20703, Sil1, Gm50149,
Gramd2b, Kat5, Ganab, Mir6405, Prkcq, Ncs1, Gm13629, Sp3, ENSMUSG00000083204, Fam98b, Adissp, Pkia, Tsacc, Cct3, ENSMUSG00000097004, S100a11, Bcar3, Otud6b, Decr1, Phactr4, Gm43020, ENSMUSG00000106978, C78283, Atp5mf, Rfc3,
Ahcyl2, Ezh2, Igf2bp3, Hoxa9, Hoxa10, Rnf103, Gm44012, Hrh1, Foxm1, Aebp2, Bcat1, Zfp524, Fiz1, 1810019N24Rik, Trappc6a, Bloc1s3, Prodh2, 2610021A01Rik, Tph1, Arrdc4, ENSMUSG00000109383, Gde1, Adam5, Gm48853, Gm47231,
Gm47232, Idh3a, Fem1b, Ip6k1, 4930535L15Rik, Ppp2r3d, Cldn34c1, Ribc1, Smc1a, Klhl34, Rpe, Rnf25, Stk36, Stk11ip, Gm28199, Ralgps2, Cacybp, 4933417C20Rik, Igsf9, Ptpn14, ENSMUSG00000019865, Vta1, Olig3, Calhm5, Rpf2,
Cdk19, Gm48036, Washc3, Gm34983, Hsd17b6, Gm31793, Sox30, Trim17, H2ac25, ENSMUSG00000106175, Ctc1, Tmem256, Spag7, Nlk, Hoxb1, Ormdl3, Cbx2, Rab10os, Npas3, Foxn3, Nrde2, Bcl11b, Rcor1, Sugct, H4c12,
H2bc11, H2ac11, Zfp708, Gm46430, Nid2, Gm30214, 1700044C05Rik, Gm49162, Mtdh, Foxh1, Pla2g6, ENSMUSG00000097643, Tmem191, ENSMUSG00000116617, 1700007L15Rik, Hmgn1, ENSMUSG00000117347, Marchf2, Zfp24, Ctnna1, Dmxl1, Ppp1r14b, Gm24610, Ptges2, Rabgap1,
Zbtb26, Tank, Scn3a, Cerkl, Celf1, Asxl1, 2500004C02Rik, Zswim1, Hey1, Ankrd50, Tmem144, Pmvk, Bola1, Gm38227, Tmem167b, Maco1, Pnrc2, Hnrnpr, ENSMUSG00000103366, Hes3, Gm43184, Pdgfra, Paqr3, Vgf, N4bp2l2,
Met, Gm43293, Tra2a, Avl9, Slc6a6, Mir3098, Rad51ap1, Ferry3, Gm7384, Capns1, Tmem147, Tmem147os, Pop4, Gm28453, Kcna7, Sphk2, Rpl18, Serpinh1, Gdpd5, ENSMUSG00000108650, Srcap, Wdr11, Pex11g, Mcoln1, Gm45267,
Tma16, Pgls, Rnaseh2a, Psme3ip1, Rspry1, ENSMUSG00000111540, Ilf3, Bco2, Il18, Adpgk, Skor1, 4933433G15Rik, Mras, Rbm5, Mecp2, Las1l, Ripply1, Nbdy, Sh3kbp1, Mid1, Gm28095, Gm38033, Satb2, Idh1, Cryzl2,
Prdx6, Gm26685, ENSMUSG00000055676, Trp53bp2, ENSMUSG00000073482, ENSMUSG00000044268, Gm33035, Chchd10, Ptbp1, E130317F20Rik, Cpsf6, 9230105E05Rik, Znrf3, Slc16a13, Plekhh3, Hexim1, Pitpnc1, ENSMUSG00000112723, Tmem179, Gm11333, H2ac6, H1f1, ENSMUSG00000113883, ENSMUSG00000114665, Zfp640,
Zfp493, Rarb, Gm48162, ENSMUSG00000115209, Rnaseh2b, Fbxo16, Rxfp3, Golph3, 1810049J17Rik, Plxnb2, ENSMUSG00000005983, Ift38, ENSMUSG00000103481, Pigz, Gm49731, Gm48979, Lnpep, Flywch2, E4f1, Gm22589, Tbcc, Birc6, Six2, Crem, Gm33732,
Gm45871, Eif1ad, Banf1, Fen1, Tmem258, Psat1, Sfxn3, Arl5b, ENSMUSG00000089597, Mir3089, Ntmt1, F2, Fmn1, Gm13986, Shld1, ENSMUSG00000104628, Znfx1, ENSMUSG00000098430, Myt1, Mynn, Actl6a, Noct, Mir8120, Platr10, Tmem154,
Gm19710, Mindy1, Gm43243, ENSMUSG00000088185, Nol6, Hint2, Tmem35b, Srrm1, Phtf2, Gm42803, ENSMUSG00000086916, Tmem209, Ssmem1, Ssbp1, Gm44470, Edem1, M6pr, 2310001H17Rik, Gm44013, Amn1, Dhx34, Gm26920, Zfp566, Gm15545, Gm26482,
1700011C11Rik, Crebzf, Gm10575, Map2k7, Ckap2, Npy1r, Lzts1, Mast3, Adgrg5, Ntpcr, Carm1, Tmem218, ENSMUSG00000111570, B930092H01Rik, Mir3109, Gm16551, Gm20649, Pcolce2, Gm16127, 4930593C16Rik, Prkx, Ly96, Gm37906, Gm20257, Plekhm3,
ENSMUSG00000100247, Dyrk3, Suco, Tbpl1, Arhgap18, Mmp11, Stat6, Patz1, Zmat5, Insyn2b, Phykpl, Cnot8, H2bc26, Cluh, Bcas3os1, ENSMUSG00000098925, ENSMUSG00000105115, Scpep1, Tmem100, Mir8103, Vat1, Ddx42, Ccdc47, Polg2, Nol11,
Sumo2, Fasn, Daam1, Esrrb, ENSMUSG00000088573, Ubqln1, Gm47469, Arf4, ENSMUSG00000090861, Hesx1, Gm48005, Gm48912, Mapk1ip1l, ENSMUSG00000114977, Zfp219, Rnf31, Psme2, Gm49165, Gm49164, Oxr1, Ankrd54, Gtpbp1, Etv5, Tiam1, Tmem242,
Ciao3, Cyp4f13, Snord52, ENSMUSG00000073415, Ston1, Lrrtm2, Paip2, Gm50163, Ndfip1, Mrpl11, Atg2a, Spindoc, Eef1g, Zfand5, Cemip2, C330002G04Rik, Dnmbp, Echdc3, Gm13375, Enkur, Thnsl1, Rnd3, Nr4a2, ENSMUSG00000087702, Traf6,
Ccdc34, ENSMUSG00000085448, Dnaaf9, ENSMUSG00000087405, Rassf2, Gm11468, Fabp5, Ankub1, Prss48, Rusc1, Hax1, Sars1, Fnbp1l, Snora24, ENSMUSG00000104960, Esrp1, Rusc2, Zmpste24, Gm23993, Tmem60, Agbl5, Gm43809, Fosl2, Zfp1007, A430073D23Rik,
Chek2, Hscb, Clip1, Mepce, Zfp68, Gm42815, Tnrc18, Mat2a, Tmsb10, Uba3, Vgll4, Lockd, Atf7ip, Gm44140, Gm26666, Lmntd1, ENSMUSG00000085039, Gm44973, Gemin7, Clasrp, Megf8, Zfp607b, Hnrnpl, Cox6b1, Prmt1,
Btbd10, Gm49320, Zfp958, Alg11, 2310008N11Rik, Tlr3, Gm45542, Gm34099, Ddx60, Gm45418, Cpe, 1700125H03Rik, Kxd1, ENSMUSG00000118643, Gm35850, Prdm10, Sc5d, Dis3l, Pif1, Elovl5, Ndufaf3, Ccdc12, Cdk16, Cul4b, Rpl31,
Fam117b, Gm28981, Smarcal1, Tmbim1, Gm22357, Gm7626, Nvl, Prox1, Prox1os, Lpgat1, Stx11, Gm20655, Slc18b1, Kifbp, Gm48276, Gm40723, Gm48868, 2310039L15Rik, Gm47524, Ppia, 1700042O10Rik, Cobl, Cops3, Borcs6, ENSMUSG00000072809,
Pelp1, Dbil5, Gemin4, Hoxb9, Septin9, C1qtnf1, Mycn, Lpin1, Tspan13, ENSMUSG00000096214, Rps29, ENSMUSG00000099021, ENSMUSG00000105788, ENSMUSG00000106279, Zbtb1, Zbtb25, Klf6, H2bc7, H2ac7, H3c4, Gm25394, Ctsl, Fam151b, Serinc5, ENSMUSG00000104214,
Mrps30, ENSMUSG00000097411, Slc4a7, Gm47920, Slmap, Rb1, ENSMUSG00000054391, Mbnl2, Dpys, Rbfox2, Parvb, Hapstr1, Gm11172, A630089N07Rik, Zfp760, ENSMUSG00000094969, BC004004, Slc30a6, Gm37555, Gm49985, 1700116H05Rik, Gm49991, Gm1976, Prelid2, ENSMUSG00000088804,
Chmp1b, Gm50169, Rbfaos, Rbm4, ENSMUSG00000064032, Tnks2, Lzts2, Nsun6, Mir7655, Tubb4b, Or1j9-ps1, Itgb6, Tfpi, ENSMUSG00000085485, Dstn, ENSMUSG00000093306, Zfp663, Ssr3, S100a4, Arnt, Clcc1, ENSMUSG00000105784, Ddah1, Sdcbp, Gm12366,
Slc25a51, Elavl2, Cyp4a29-ps1, Gm29434, Ccdc163, Mmachc, Exo5, Pum1, Mtfr1l, Pramel12, Poln, Haus3, Rbm47, Slain2, ENSMUSG00000095133, Wsb2, Kntc1, Rsrc2, Smo, Tpk1, Atoh1, Gm44060, ENSMUSG00000047905, Gm44417, ENSMUSG00000107558,
Zfp422, Kcnj8, Ube2s, Mia, Gm21983, Gm44702, Kctd15, Zfp619, Zfp141, Slc6a16, Entrep2, 2900076A07Rik, ENSMUSG00000108617, Fgfr2, Gm32540, Lonrf1, Mpv17l2, Ano8, Palm3, ENSMUSG00000098534, Nfatc3, Znrf1, Fbxo31, Fbxl12os, Gm48069,
Pde4a, Gm48710, Thsd4, Ttk, Pcbp4, Gm28959, ENSMUSG00000103103, Cdc25a, Gm42470, Gm31410, Gm9431, Eif5b, Txndc9, Ppip5k2, Ccnt2, 2900009J06Rik, Pfkfb2, Gm29427, Nucks1, Hmcn1, Gm38256, Gm22489, ENSMUSG00000093132, 1700023G09Rik, LOC139637970,
Gm40614, Enpp3, Wasf1, Scml4, LOC139637955, Rps15, Tektip1, Gm47253, Gm29684, Chac2, H2bc27, Tmem11, Usp43, ENSMUSG00000055134, Mpdu1, Mir1934, Cd68, Wsb1, Taf15, ENSMUSG00000098943, ENSMUSG00000105025, Akap1, Hlf, Tmub2, Gm11649,
Axin2, Unk, Mrpl12, 1700030C10Rik, Dock4, Ppp2r5e, Map3k9, ENSMUSG00000113303, Gm47943, Gm48027, H1f2, 2610307P16Rik, Gm30709, Cdc14b, Gm47467, Rasa1, Rpl15, ENSMUSG00000114288, Gm15765, Ap5m1, Exoc5, Ajuba, ENSMUSG00000115821, ENSMUSG00000091194, ENSMUSG00000097452,
Gm34529, Gm49211, ENSMUSG00000099034, ENSMUSG00000115332, Plec, Gxylt1, Kansl2, Rarg, ENSMUSG00000116916, Itgb5, Gm32865, Cryzl1, Rcan1, Erg, Scaf8, Gm21926, Dhx16, Gm49857, Gtpbp2, ENSMUSG00000117611, Nol4, Lars1, ENSMUSG00000118002, 2410080I02Rik, ENSMUSG00000087783,
Fra10ac1, Ccnj, Avpi1, Slf2, Add3, Gm32441, Mcm10, Fubp3, Gm13589, Gm44144, Rbms1, Ift70a1, Gm14469, Itgav, Ctnnd1, Cnot12, Pank2, Top1, Rtf2, LOC118568483, Cp, Pfn2, Tmem131l, ENSMUSG00000085956, Mcl1,
Ca14, H3c14, Rap1a, Rbm15, Ppa2, Gm43254, 4930539J05Rik, Rmdn1, Fktn, Mast2, Cdc20, Phc2, Luzp1, Usp48, ENSMUSG00000086810, Gm43680, Abcb8, Zfp512, ENSMUSG00000106950, H2af-ps1, Gm26725, Atp10d, ENSMUSG00000052154, Gm9850, Mrps17,
Srrt, Gm4876, ENSMUSG00000087613, Ephb6, Gm25054, Gm19757, ENSMUSG00000098674, Clec12a, Resf1, Zfp865, Zfp110, Egln2, ENSMUSG00000087371, ENSMUSG00000046372, Atf5, ENSMUSG00000074141, Nup62, Akt1s1, Tbc1d17, Mir707, Gm44627, Tm2d3, ENSMUSG00000108616, Furin, 1110004F10Rik,
ENSMUSG00000087621, C030029H02Rik, Naxd, Noazfp, Rtbdn, Prdx2, Thsd8, Tppp3, Septin7, ENSMUSG00000111468, Gm31816, Slc35f2, Sltm, Gm2109, ENSMUSG00000111757, ENSMUSG00000056418, Gm28087, Gpx1, Trex1, Setd2, Med12, Huwe1, Tceanc, Defb44-ps, Nck2,
Kansl1l, ENSMUSG00000094050, D2hgdh, Mir135b, ENSMUSG00000101549, Btg2, Kcnt2, Olfml2b, Tomm40l, Rnf146, Ascc3, Lrrc20, Fam174c, Map2k2, Dapk3, Atcay, Hsp90b1, ENSMUSG00000092686, Ttc41, Mir1931, ENSMUSG00000112237, Sh3pxd2b, Pwwp2a, Cdk2ap1rt, ENSMUSG00000105756,
Ovca2, Ccl7, Mrpl10, Lrrc46, Lasp1, Bloodlinc, Nherf1, Gm11774, Kif3c, Zfp277, ENSMUSG00000114166, Gm24296, Nin, Rgs6, Entpd5, Npc2, Ccdc88c, Slc25a29, Mir345, ENSMUSG00000114057, Rala, ENSMUSG00000113528, ENSMUSG00000100760, Neurog1, Gm3926,
Gm22661, Cdhr18, Nkiras1, Anxa11, Txndc16, ENSMUSG00000115702, Gm49124, Gm49086, 2410022M11Rik, Mir124a-1, ENSMUSG00000114621, Gm5089, Gm8174, Card10, Celsr1, Mir193b, Dgcr6, Mb21d2, ENSMUSG00000086324, Fbxo40, Dppa4, Arl13b, ENSMUSG00000115469, Hunk, 6530411M01Rik,
ENSMUSG00000116944, Zfp160, Cdkn1a, Zfp799, Zfp763, Mir1894, Ppp2r5d, Ppp4r1, Ndufv2, Spdyaos, Sos1, Cul2, Gm50024, Naa12, Timm21, A930007I19Rik, Pten, ENSMUSG00000100417, Gbf1, Gm38287, Lrrc8a, ENSMUSG00000100747, Gm13467, ENSMUSG00000086603, Chrna1os,
Slc43a1, Or8u8, Cenpb, 3300002I08Rik, Gm14267, Gm11476, Spry1, Gm37854, Proser1, Gm16129, Schip1, Khdc4, Efna4, Tpm3, Slc27a3, Zfp687, Prune1, Vps45, ENSMUSG00000085754, ENSMUSG00000097293, Gm11862, Tmeff1, Klhl9, Dnajc6, Prkaa2,
Gm12746, ENSMUSG00000096280, Smap2, Map7d1, Kdm1a, Tex46, Gm12986, Gm22180, Otop1, Rab28, Gm36017, Rest, Gm26519, Gm43275, Kdm2b, Gm15747, Rabgef1, Fis1, Mad1l1, Radil, Grid2ip, Zkscan5, Gm42791, 5930430L01Rik, Trim24,
Zc3hav1, ENSMUSG00000085412, ENSMUSG00000098536, Kcmf1, Tet3, Gm45217, Wbp11, BC049715, Mgst1, Zfp784, Gm45133, Zfp444, Bbc3, Cic, Lipe, Prx, Zfp146, Gm5113, Gm44539, Tead2, Gm44946, Gm45203, Hdgfl3, Lamtor1, Tomt,
Gm45687, ENSMUSG00000085945, Tacc2, Fam53b, ENSMUSG00000109271, Fat1, Fbxo8, Cep44, Mrpl34, Gypa, Dhodh, Vat1l, Mir7687, 1700016A09Rik, Zfp266, Gm47175, Rfx7, Tmod2, Zbtb38, Pccb, Uba1, Gm23613, Gm14619, F8a, Eda2r,
Snx12, Gm6446, Foxr2, Lactb2, Wdfy1, ENSMUSG00000104497, Gm47791, Gm28942, Ugt1a6a, Gm29461, Cfh, Igsf8, Spmip3, Itpkb, Aig1, Gm30698, Wdr18, Pmch, Mdm2, Mirlet7i, Kif5a, ENSMUSG00000040195, Ccm2, ENSMUSG00000083075, Rpsa-ps4,
ENSMUSG00000085113, Ntn1, Per1, Polr2a, Eif5a, 5730455P16Rik, Gm37179, ENSMUSG00000081249, Tmem101, Kif18b, Kansl1, Wipi1, Tbcd, Platr19, Rps7, Cbll1, Ccdc71l, Pax9, Arf6, ENSMUSG00000052673, Gm47681, Bbof1, Vrtn, Isca2, Gm18620,
Gm54546, H4c9, Gm32834, Tent2, Ptprg, Rtraf, Zmiz1, Gm2791, Gpr137c, Ang2, Pinx1, ENSMUSG00000115548, Gm27198, Selenop, Tst, Mpst, Gga1, L3mbtl2, Pdzrn4, Tmt1a, Clec16a, Gm49432, Alg3, Eef1akmt4, Eef1ece2,
E330011O21Rik, Dynlt1c, Fam234a, ENSMUSG00000117007, Zfp57, Kcnh8, Gm27217, Rhoq, Matr3, Gm10544, Pcyox1l, BC031181, Gm50313, Gm21992, Rbm14, Tmem216, Anxa1, Acta2, Pank1, Cpeb3, Psd, Wbp1l, Dclre1a, Nhlrc2, Fam171a1,
ENSMUSG00000025783, Gata3un, Commd3, Gtf3c5, Slc2a8, Dab2ip, Cacnb4, Baz2b, Prkra, Selenoh, Nusap1, Oip5, Sord, Slx4ip, Gm5535, Xrn2, Cpne1, Rbm12, Gm28036, Rbl1, Dhx35, Atp9a, Sall4, Zc2hc1a, Ndufb5,
Gm42922, Gm30074, Nhlrc3, Ift80, Ube2q1, 4632404H12Rik, Vcam1, Mttp, ENSMUSG00000064960, Chd7, Akirin2, Aptx, Inip, Dennd4c, Gm26566, Kti12, ENSMUSG00000095676, Tmem39b, Park7, Gm16008, Qdpr, Phox2b, Kctd8, Dcun1d4, Crlf2
